GO term: postsynaptic membrane
Species: Mus musculus
Database: Gene Ontology annotations
Description: A specialized area of membrane facing the presynaptic membrane on the tip of the nerve ending and separated from it by a minute cleft (the synaptic cleft). Neurotransmitters cross the synaptic cleft and transmit the signal to the postsynaptic membrane.
Identifier: GO:0045211
Synonyms: post-synaptic membrane
Parent terms: is a synaptic membrane; part of postsynapse
Child terms with annotated genes: postsynaptic endocytic zone membrane (2); extrinsic component of postsynaptic membrane (25); postsynaptic specialization membrane (212)
Aspect: cellular component
Evidence codes: EXP inferred from experiment; IBA biological aspect of ancestor; IC inferred by curator; IDA direct assay; IEA electronic annotation; IEP expression pattern; IMP mutant phenotype; ISO sequence orthology; ISS sequence or structural similarity; NAS non-traceable author statement; TAS traceable author statement

Genes annotated directly (153):
- Abhd6: is active in, IDA (part of glutamatergic synapse; part of neocortex) PMID:20657592; IDA (part of GABA-ergic synapse; part of neocortex) PMID:20657592
- Adgrl2: is active in, IDA (part of glutamatergic synapse; part of hippocampal formation) PMID:28972101; IDA PMID:28972101; IMP (part of glutamatergic synapse; part of hippocampal formation) PMID:28972101; IDA PMID:30792275 | located in, IEA
- Adgrl3: is active in, IDA (part of Schaffer collateral - CA1 synapse) PMID:30792275; IDA (part of glutamatergic synapse; part of hippocampal formation) PMID:30792275; IMP (part of Schaffer collateral - CA1 synapse) PMID:30792275; IMP (part of glutamatergic synapse; part of hippocampal formation) PMID:30792275 | located in, IEA
- Adora1 (adenosine A1 receptor): is active in, ISO | located in, ISO; IEA
- Adora2a: is active in, ISO | located in, ISO; IEA
- Ank2: located in, EXP PMID:19109891; IEA
- Arc: located in, EXP PMID:22036569; IEA
- Atad1: located in, IDA PMID:21496646; IEA
- Cacna1a (calcium channel, voltage-dependent, P/Q type, alpha 1A subunit): is active in, IDA (part of cerebellum) PMID:15090043
- Cacna1e (calcium channel, voltage-dependent, R type, alpha 1E subunit): is active in, IDA (part of amygdala) PMID:23015445; IDA (part of hippocampal formation) PMID:23015445; IDA (part of striatum) PMID:23015445
- Cacna1h: is active in, IDA (part of glutamatergic synapse; part of cerebral cortex) PMID:21358644
- Cadm1: is active in, IDA (part of Schaffer collateral - CA1 synapse) PMID:26687224; IDA (part of hippocampal formation) PMID:26687224 | located in, ISO
- Cadps2 (Ca2+-dependent activator protein for secretion 2): located in, IDA (part of purkinje fiber) PMID:14715936
- Cbln1: located in, IDA PMID:19200061; IEA
- Cdh9: is active in, IDA (part of hippocampal mossy fiber to CA3 synapse) PMID:21867881; IMP (part of hippocampal mossy fiber to CA3 synapse) PMID:21867881 | located in, ISO
- Chrm1: is active in, IDA (part of cholinergic synapse; part of cerebral cortex) PMID:20335477; IDA (part of cholinergic synapse; part of hippocampal formation) PMID:20335477 | located in, IEA
- Chrm2: is active in, ISO | located in, ISS; IEA
- Chrna1: is active in, IBA | located in, IEA; ISS
- Chrna3 (cholinergic receptor, nicotinic, alpha polypeptide 3): is active in, IBA | located in, IC (part of CNS neuron (sensu Vertebrata); part of inferior colliculus) PMID:11923417; IC (part of CNS neuron (sensu Vertebrata); part of accessory olfactory bulb glomerular layer) PMID:11923417; IC (part of CNS neuron (sensu Vertebrata); part of accessory olfactory bulb mitral cell layer) PMID:11923417; IC (part of CNS neuron (sensu Vertebrata); part of anterior thalamic group) PMID:11923417; 8 more
- Chrna6: is active in, IDA (part of striatum) PMID:24607281; IEP (part of striatum) PMID:24607281; IBA; ISO | located in, IEA
- Chrna7 (cholinergic receptor, nicotinic, alpha polypeptide 7): is active in, IDA (part of striatum) PMID:24607281; IEP (part of striatum) PMID:24607281; IBA; ISO; 1 more | located in, IEA; ISS; ISO
- Chrne (cholinergic receptor, nicotinic, epsilon polypeptide): is active in, IDA PMID:17325042 | located in, IDA (part of cell of skeletal muscle; part of skeletal musculature) PMID:15883046; IEA
- Chrng (cholinergic receptor, nicotinic, gamma polypeptide): located in, IDA (part of cell of skeletal muscle; part of diaphragm) PMID:15883046; IEA
- Clmp: is active in, IDA PMID:33408624; IMP PMID:33408624
- Clstn1: located in, IDA PMID:11161476; EXP PMID:24613359; IEA; ISO
- Clstn2: located in, IDA PMID:12498782; EXP PMID:24613359; IEA; ISO
- Clstn3: located in, IDA PMID:12498782; EXP PMID:24613359; IEA; ISO
- Cntn1: is active in, IDA (part of cerebellum) PMID:1729438
- Cntn2 (contactin 2): is active in, IEA; ISO
- Cspg5: is active in, IDA (part of glutamatergic synapse; part of cerebellum) PMID:10617623; IBA
- Ctnnb1: is active in, IDA (part of cerebral cortex) PMID:8909549; IDA (part of cerebellum) PMID:8909549
- Dagla: is active in, IDA (part of striatum) PMID:23011134; IDA (part of hypothalamus) PMID:24346263; IBA
- Dbn1: is active in, IDA (part of glutamatergic synapse; part of cerebral cortex) PMID:17559090; IBA; ISO | located in, ISO
- Dgkb: located in, EXP PMID:20657643; IEA
- Dlg2 (discs large MAGUK scaffold protein 2): located in, IDA PMID:12890763
- Dlg4 (discs large MAGUK scaffold protein 4): colocalizes with, IDA PMID:15207857 | located in, ISO; IEA
- Dnaja3: located in, IDA PMID:19038220; IEA
- Dok7: is active in, IDA PMID:16794080
- Drd1: is active in, IDA (part of glutamatergic synapse; part of striatum) PMID:27035941; ISO; IEA | located in, IEA
- Drd2: is active in, IDA (part of glutamatergic synapse; part of striatum) PMID:27035941; ISS; ISO; IEA | located in, IEA
- Epha4: is active in, IDA (part of Schaffer collateral - CA1 synapse) PMID:18410519; IDA (part of glutamatergic synapse; part of dorsal plus ventral thalamus) PMID:18410519; IDA (part of glutamatergic synapse; part of neocortex) PMID:18410519; IDA (part of glutamatergic synapse; part of hippocampal formation) PMID:18410519; 4 more
- Ephb2: is active in, IDA (part of glutamatergic synapse; part of neocortex) PMID:18410519; IDA (part of glutamatergic synapse; part of hippocampal formation) PMID:18410519; IDA (part of dorsal plus ventral thalamus) PMID:18410519; IEP (part of glutamatergic synapse; part of neocortex) PMID:18410519; 4 more
- Erbb2: is active in, IDA (part of myotube) PMID:7589796 | located in, ISO
- Erbb3: is active in, IDA (part of myotube) PMID:7589796 | located in, ISO; IEA
- Erbb4: located in, ISS; ISO; IEA
- F2r: located in, ISS; ISO
- Flrt2: is active in, IDA (part of glutamatergic synapse; part of hippocampal formation) PMID:34744626; ISO
- Flrt3: is active in, IDA (part of glutamatergic synapse; part of hippocampal formation) PMID:22405201; IEP (part of glutamatergic synapse; part of hippocampal formation) PMID:22405201; IMP (part of glutamatergic synapse; part of hippocampal formation) PMID:22405201
- Fmr1: located in, EXP PMID:19193898; EXP PMID:27770568; IEA
- Fxyd6: is active in, EXP (part of glutamatergic synapse; part of hippocampal formation) PMID:24413018; EXP (part of glutamatergic synapse; part of striatum) PMID:24413018; IDA (part of glutamatergic synapse; part of hippocampal formation) PMID:24413018; IDA (part of glutamatergic synapse; part of striatum) PMID:24413018; 2 more
- Gabbr1: is active in, ISO; IEA | located in, IDA (part of CNS neuron (sensu Vertebrata); part of hippocampus CA1) PMID:20400944; IEA; ISO
- Gabbr2: is active in, ISO | located in, EXP PMID:20400944; IEA; ISO
- Gabra1: located in, IEA; ISO
- Gabra2: located in, EXP PMID:11528422; IEA
- Gabra5: is active in, ISO; IEA | located in, ISS; IEA; ISO
- Gabrb1: is active in, IBA | located in, ISS; IEA
- Gabrb2: is active in, IEA; ISO | located in, ISS; IEA; ISO
- Gabrb3: is active in, IBA; ISO; IEA | located in, ISS; IEA; ISO
- Gabrd: is active in, IDA (part of GABA-ergic synapse; part of hippocampal formation) PMID:14627650; ISO; IEA
- Gabre: is active in, ISO | located in, IEA
- Gabrg2: is active in, ISO | located in, EXP PMID:17151279; EXP PMID:18281286; IEA; ISO
- Gabrr3: is active in, IDA (part of GABA-ergic synapse; part of striatum) PMID:29196217 | located in, IEA
- Glra1: located in, IDA (part of motor neuron; part of spinal cord ventral horn) PMID:16964444; IDA (part of spinal cord) PMID:17114051; IEA
- Glrb: located in, EXP PMID:22592841; IEA
- Gnao1: is active in, IDA (part of parallel fiber to Purkinje cell synapse) PMID:34248508; IDA (part of glutamatergic synapse; part of cerebellum) PMID:34248508; IDA (part of GABA-ergic synapse; part of cerebellum) PMID:34248508
- Gnb5: is active in, IDA (part of hippocampal formation) PMID:21766168; IDA (part of striatum) PMID:21766168; IDA (part of hippocampal formation) PMID:23804514; IDA (part of parallel fiber to Purkinje cell synapse) PMID:27965545; 1 more
- Gphn: is active in, IBA; ISO | located in, ISS; IEA; ISO
- Gpr158: is active in, IDA PMID:30290982 | located in, EXP PMID:36979415; IEA
- Gpr179: is active in, IMP PMID:24114537 | located in, IEA
- Gria1: is active in, ISO | located in, IDA PMID:15207857; EXP PMID:28334377; EXP PMID:31651360; IEA; 1 more
- Gria2: is active in, ISO | located in, IDA (part of hippocampus stratum radiatum) PMID:19063943; EXP PMID:20547133; IEA; ISO
- Gria3: is active in, ISO | located in, IDA (part of hippocampus stratum radiatum) PMID:19063943; ISS; IEA; ISO
- Grid1: is active in, IDA (part of GABA-ergic synapse; part of neocortex) PMID:31704028; IEA; ISO | located in, IEA; ISO
- Grid2: located in, IDA PMID:15207857; IEA; ISO
- Grik2: is active in, IDA (part of mossy fiber rosette) PMID:27346345; IDA (part of glutamatergic synapse; part of cerebellum) PMID:27346345; IMP (part of mossy fiber rosette) PMID:27346345; IMP (part of glutamatergic synapse; part of cerebellum) PMID:27346345 | located in, IDA (part of surface ectodermal cell; part of substantia gelatinosa) PMID:14724198; IEA; ISO
- Grik4: is active in, IDA (part of hippocampal mossy fiber to CA3 synapse) PMID:12954862 | located in, IDA (part of pyramidal neuron; part of hippocampus CA3) PMID:12954862; IEA
- Grik5 (glutamate receptor, ionotropic, kainate 5 (gamma 2)): is active in, ISO | located in, IDA (part of pyramidal neuron; part of hippocampus CA3) PMID:12954862; IEA; ISO
- Grin1: located in, IDA (part of dendritic cell) PMID:11754836; IDA PMID:12890763; IDA PMID:15317856; IDA (part of neuron) PMID:15317856; 4 more
- Grin2a: located in, IDA PMID:12103442; IDA PMID:12676993; IDA PMID:12890763; NAS PMID:15317856; 3 more
- Grin2b: located in, IDA PMID:12676993; IDA PMID:12890763; NAS PMID:15317856; ISS; 2 more
- Grin2c: located in, IDA (part of neuron) PMID:15317856; NAS PMID:15317856; ISS; IEA; 1 more
- Grin2d: located in, NAS PMID:15317856; ISS; IEA; ISO
- Grin3a: located in, IDA PMID:9620802; ISS; IEA; ISO
- Grin3b: located in, EXP PMID:14602821; IEA; ISO
- Grm1: is active in, ISO | located in, TAS PMID:10936169; EXP PMID:27276689; IEA; ISO
- Grm2: is active in, IDA PMID:33082287
- Grm3: is active in, IDA (part of glutamatergic synapse; part of dorsal plus ventral thalamus) PMID:11591452; IDA (part of glutamatergic synapse; part of hippocampal formation) PMID:11591452; IDA (part of glutamatergic synapse; part of caudate-putamen) PMID:11591452 | located in, IDA PMID:11591452
- Grm6: located in, TAS PMID:10087070
- Hcn1: is active in, IDA (part of neocortex) PMID:21358644
- Hip1: is active in, ISO | located in, ISO
- Htr3a: is active in, ISO | located in, IEA; ISS
- Htr3b: located in, IEA; ISS
- Igsf21: located in, EXP PMID:28864826; IEA; ISO
- Igsf9b: located in, IEA; ISO
- Il1rapl1: located in, NAS PMID:21940441
- Iqsec3: located in, IDA (part of inhibitory synapse) PMID:21198641
- Itgb3: located in, EXP PMID:18549786; IEA; ISO
- Kcna4: is active in, ISO | located in, ISO
- Kcnb1: is active in, IBA | located in, IEA; ISO
- Kcnc1: is active in, IBA; ISO; IEA
- Kcnc2 (potassium voltage gated channel, Shaw-related subfamily, member 2): is active in, IBA | located in, IDA PMID:10531438; IEA
- Kcnd2 (potassium voltage-gated channel, Shal-related family, member 2): is active in, IDA (part of glutamatergic synapse; part of cerebral cortex) PMID:17122053; IBA; ISO | located in, EXP PMID:16009497; ISS; IEA; ISO
- Kcnj4: is active in, IDA (part of glutamatergic synapse; part of brain) PMID:11997254 | located in, IEA
- Kcnma1 (potassium large conductance calcium-activated channel, subfamily M, alpha member 1): is active in, IBA | located in, IDA (part of cochlear outer hair cell; part of organ of Corti) PMID:15328414
- Kcnn2: is active in, IDA (part of glutamatergic synapse; part of cerebellum) PMID:25565979; IDA (part of cerebellum) PMID:25565979
- Kctd12: is active in, IDA PMID:33913808; IBA; ISO | located in, IDA (part of CNS neuron (sensu Vertebrata); part of hippocampus CA1) PMID:20400944; IEA
- Kctd16 (potassium channel tetramerisation domain containing 16): is active in, IBA; ISO | located in, IDA (part of CNS neuron (sensu Vertebrata); part of hippocampus CA1) PMID:20400944; IEA
- Lhfpl4 (lipoma HMGIC fusion partner-like protein 4): is active in, IBA | located in, IDA PMID:28978485; IMP PMID:29742426; IEA; ISO
- Lrfn3: located in, IEA; ISO
- Lrrc4: located in, IDA (part of brain) PMID:16980967; IEA
- Lrrc7: colocalizes with, IBA
- Lrrtm1: is active in, ISO | located in, IEA
- Lrrtm4: located in, IDA (part of hippocampal granule cell; part of dentate gyrus) PMID:23911104; IEA
- Magee1: located in, IDA PMID:14623885
- Musk: is active in, IDA (part of skeletal muscle fiber; part of neuromuscular junction) PMID:14622576; IDA PMID:16794080; IDA PMID:9136771 | located in, IDA PMID:19038220; IEA; ISO
- Napepld: is active in, IDA (part of hypothalamus) PMID:24346263
- Nbea: located in, NAS PMID:11102458; IEA
- Nectin3: located in, EXP PMID:11827984; IEA
- Nlgn2 (neuroligin 2): located in, EXP PMID:29742426; ISS; IEA; ISO
- Nlgn3: located in, ISS; ISO
- Nlgn4l: located in, IC PMID:18227507; IEA
- Nrcam: is active in, IDA (part of glutamatergic synapse; part of cerebral cortex) PMID:25143608
- Nrp1: is active in, IDA (part of glutamatergic synapse; part of cerebral cortex) PMID:16540575
- Nrp2: is active in, IDA (part of glutamatergic synapse; part of cerebral cortex) PMID:25143608; IBA
- Nsg1: is active in, IBA | located in, IDA (part of hippocampus stratum radiatum) PMID:19063943
- Ntrk2: is active in, ISO | located in, IDA PMID:10595510; IDA (part of neuromuscular junction) PMID:10595510
- P2rx1 (purinergic receptor P2X, ligand-gated ion channel, 1): is active in, ISO; IEA | located in, IDA (part of smooth muscle cell; part of muscle of ductus deferens) PMID:11668586
- Pcdh10: is active in, IDA (part of glutamatergic synapse; part of hippocampal formation) PMID:23260144
- Pcdh17 (protocadherin 17): is active in, IDA (part of glutamatergic synapse; part of striatum) PMID:23684785; IDA (part of GABA-ergic synapse; part of globus pallidus) PMID:23684785; IEP (part of glutamatergic synapse; part of striatum) PMID:23684785; IEP (part of GABA-ergic synapse; part of globus pallidus) PMID:23684785
- Pcdh8: is active in, ISO; IEA | located in, IEA
- Pcdhb16: located in, IDA (part of amacrine cell; part of retina inner plexiform layer) PMID:18279309; IDA (part of retina horizontal cell) PMID:18279309; IDA (part of OFF-bipolar cell) PMID:18279309; IDA (part of retina outer plexiform layer) PMID:18279309
- Pdlim4: located in, ISS; ISO
- Rac1: is active in, IDA (part of hippocampal formation) PMID:34269176
- Rapsn: is active in, IDA (part of skeletal muscle fiber; part of neuromuscular junction) PMID:14622576 | located in, IEA
- Rgs7: is active in, IDA (part of hippocampal formation) PMID:23804514; IDA (part of glutamatergic synapse; part of cerebellum) PMID:27965545
- Rph3a: is active in, IBA | located in, ISS; IEA; ISO
- Scrib: colocalizes with, ISS; IBA; IEA; ISO
- Sema4b: located in, ISO (part of hippocampal neuron) PMID:15978582
- Sez6l (seizure related 6 homolog like): is active in, IDA (part of glutamatergic synapse; part of hippocampal formation) PMID:37591201
- Shank1: colocalizes with, IDA PMID:15207857; IBA | located in, IDA PMID:15950311; ISO; IEA
- Shank2: colocalizes with, IDA PMID:15207857
- Shank3: colocalizes with, IBA
- Slc1a7: is active in, IDA (part of glutamatergic synapse; part of cochlea) PMID:23049999
- Slc6a6: is active in, IDA (part of GABA-ergic synapse; part of striatum) PMID:17962336; IMP (part of GABA-ergic synapse; part of striatum) PMID:17962336
- Slitrk3: is active in, IDA (part of GABA-ergic synapse; part of hippocampal formation) PMID:22286174; IMP (part of GABA-ergic synapse; part of hippocampal formation) PMID:22286174
- Snap91: is active in, ISO | located in, ISO
- Snta1: located in, IDA PMID:10995443
- Srgap2: located in, IDA PMID:22559944; IEA
- Susd4: is active in, IDA (part of parallel fiber to Purkinje cell synapse) PMID:33661101; IMP (part of parallel fiber to Purkinje cell synapse) PMID:33661101
- Syap1: located in, IDA PMID:27344443; IEA
- Tmub1: located in, EXP PMID:18665261; IEA
- Trappc4: located in, EXP PMID:11018053; IEA
- Trpv1: is active in, IDA (part of GABA-ergic synapse; part of hippocampal formation) PMID:25775089; IMP (part of GABA-ergic synapse; part of hippocampal formation) PMID:25775089; ISO | located in, ISS; IEA; ISO

Genes annotated directly: located in, IEA (33):
Chrm4, Akap5, Chrm5, Chrnb2, Gabrr1, Chrnb4, Glra2, Gpr156, Lrrc4c, Grid2ip, Kctd12b, Sspn, Gabrq, Dag1, Dmd, Lrrtm3, Chrna10, Glra3, Utrn, Lrrtm2, Dtnbp1, Shc4, Chrna9, Chrnd, Lrfn2,
Asic1, Chrnb1, Faim2, Gabrr2, Chrm3, Gabrg1, Gabra4, Glra4

Genes annotated directly: is active in, ISO (30):
- Adgrb1 (adhesion G protein-coupled receptor B1)
- Adra1a (adrenergic receptor, alpha 1a)
- Adrb2 (adrenergic receptor, beta 2)
- Atp2b2 (ATPase, Ca++ transporting, plasma membrane 2)
- Cacna1c (calcium channel, voltage-dependent, L type, alpha 1C subunit)
- Cacna1d (calcium channel, voltage-dependent, L type, alpha 1D subunit)
- Cacna2d1 (calcium channel, voltage-dependent, alpha2/delta subunit 1)
- Cadm2 (cell adhesion molecule 2)
- Canx (calnexin)
- Clcn3 (chloride channel, voltage-sensitive 3)
- Cnr2 (cannabinoid receptor 2)
- Drd4 (dopamine receptor D4)
- Grm5 (glutamate receptor, metabotropic 5)
- Htr7 (5-hydroxytryptamine (serotonin) receptor 7)
- Itga3 (integrin alpha 3)
- Itgb1 (integrin beta 1 (fibronectin receptor beta))
- Itgb4 (integrin beta 4)
- Kcna1 (potassium voltage-gated channel, shaker-related subfamily, member 1)
- Kcna3 (potassium voltage-gated channel, shaker-related subfamily, member 3)
- Lrrc15 (leucine rich repeat containing 15)
- Lsamp (limbic system-associated membrane protein)
- Marcks (myristoylated alanine rich protein kinase C substrate)
- Ncam1 (neural cell adhesion molecule 1)
- Oprm1 (opioid receptor, mu 1)
- Sdc2 (syndecan 2)
- Slc1a6 (solute carrier family 1 (high affinity aspartate/glutamate transporter), member 6)
- Slc6a1 (solute carrier family 6 (neurotransmitter transporter, GABA), member 1)
- Slc6a8 (solute carrier family 6 (neurotransmitter transporter, creatine), member 8)
- Stx4a (syntaxin 4A (placental))
- Trpc1 (transient receptor potential cation channel, subfamily C, member 1)

Genes annotated directly: located in, ISO; IEA (7):
Epha7 Lzts1 P2ry1 Oprd1 Cnksr2 Napa Sema4f

Genes annotated directly: located in, ISO (22):
Ache Acp4 Adam10 Akap1 Ank1 Apbb1 Arrb1 Arrb2 Cacng8 Comt Dlgap1 Dnm2 Epn1 Grip2 Grm7 Met Picalm Pten Ptprz1 Strn Syne1 Usp48

Genes annotated directly: is active in, ISO; IEA (23):
- Adra2a (adrenergic receptor, alpha 2a)
- Adra2c (adrenergic receptor, alpha 2c)
- Cacng5 (calcium channel, voltage-dependent, gamma subunit 5)
- Htr2a (5-hydroxytryptamine (serotonin) receptor 2A)
- Itga5 (integrin alpha 5 (fibronectin receptor alpha))
- Kcna2 (potassium voltage-gated channel, shaker-related subfamily, member 2)
- Kcnj2 (potassium inwardly-rectifying channel, subfamily J, member 2)
- Lpar1 (lysophosphatidic acid receptor 1)
- Nrgn (neurogranin)
- Ntrk3 (neurotrophic tyrosine kinase, receptor, type 3)
- Oprk1 (opioid receptor, kappa 1)
- Plxnb1 (plexin B1)
- Ptch1 (patched 1)
- Sema4d (sema domain, immunoglobulin domain (Ig), transmembrane domain (TM) and short cytoplasmic domain, (semaphorin) 4D)
- Slc6a11 (solute carrier family 6 (neurotransmitter transporter, GABA), member 11)
- Slc6a3 (solute carrier family 6 (neurotransmitter transporter, dopamine), member 3)
- Slc6a4 (solute carrier family 6 (neurotransmitter transporter, serotonin), member 4)
- Slc6a9 (solute carrier family 6 (neurotransmitter transporter, glycine), member 9)
- Slc8a3 (solute carrier family 8 (sodium/calcium exchanger), member 3)
- Slitrk1 (SLIT and NTRK-like family, member 1)
- Slitrk2 (SLIT and NTRK-like family, member 2)
- Syt1 (synaptotagmin I)
- Tacr1 (tachykinin receptor 1)

Genes annotated directly: is active in, IBA | located in, IEA (5):
- Chrna2 (cholinergic receptor nicotinic alpha 2 subunit)
- Chrna4 (cholinergic receptor, nicotinic, alpha polypeptide 4)
- Chrna5 (cholinergic receptor, nicotinic, alpha polypeptide 5)
- Chrnb3 (cholinergic receptor, nicotinic, beta polypeptide 3)
- Kctd8 (potassium channel tetramerisation domain containing 8)

Genes annotated directly: is active in, IBA; ISO (5):
Slc8a1, Kcnc4, Kcnc3, Prrt1, Slc8a2

Genes annotated directly: is active in, IBA (8):
Caly, Kcnd1, Kcnd3, Nsg2, Shisa6, Shisa7, Shisa8, Shisa9

Genes annotated directly: located in, ISS; IEA; ISO (11):
Gabra6, Cnih3, Col13a1, Prr7, Tamalin, Zc4h2, Grip1, Tenm2, Cnih2, Ank3, Fbxo45

Genes annotated directly: located in, ISS; IEA (5):
Gria4, Gabra3, Grik3, Gabrg3, Grik1

Complexes and other annotated entities (5):
- NMDA receptor complex, GluN1-GluN2D: located in, NAS PMID:15317856
- NMDA receptor complex, GluN1-GluN2C: located in, NAS PMID:15317856
- NMDA receptor complex, GluN1-GluN2B: located in, NAS PMID:15317856
- NMDA receptor complex, GluN1-GluN2A-GluN2B: located in, NAS PMID:15317856
- NMDA receptor complex, GluN1-GluN2A: located in, NAS PMID:15317856

Further genes annotated to more specific terms (116):
- Lin7a (lin-7 homolog A, crumbs cell polarity complex component)
- Rgs9 (regulator of G-protein signaling 9)
- Elfn1 (leucine rich repeat and fibronectin type III, extracellular 1)
- Olfm1 (olfactomedin 1)
- Kcnt1 (potassium channel, subfamily T, member 1)
- Lrp1 (low density lipoprotein receptor-related protein 1)
- Slitrk5 (SLIT and NTRK-like family, member 5)
- Scn8a (sodium channel, voltage-gated, type VIII, alpha)
- Crhr1 (corticotropin releasing hormone receptor 1)
- Dlg1 (discs large MAGUK scaffold protein 1)
- Ptprt (protein tyrosine phosphatase receptor type T)
- Slc30a1 (solute carrier family 30 (zinc transporter), member 1)
- Neto2 (neuropilin (NRP) and tolloid (TLL)-like 2)
- Robo2 (roundabout guidance receptor 2)
- Akap9 (A kinase anchor protein 9)
- Dlg3 (discs large MAGUK scaffold protein 3)
- Neto1 (neuropilin (NRP) and tolloid (TLL)-like 1)
- Igsf9 (immunoglobulin superfamily, member 9)
- Plppr4 (phospholipid phosphatase related 4)
- Rnf10 (ring finger protein 10)
- Cacng4 (calcium channel, voltage-dependent, gamma subunit 4)
- Magi2 (membrane associated guanylate kinase, WW and PDZ domain containing 2)
- Nrg1 (neuregulin 1)
- Rab5a (RAB5A, member RAS oncogene family)
- Lrfn5 (leucine rich repeat and fibronectin type III domain containing 5)
- Farp1 (FERM, ARH/RhoGEF and pleckstrin domain protein 1)
- Notch2 (notch 2)
- Adgrb3 (adhesion G protein-coupled receptor B3)
- Afdn (afadin, adherens junction formation factor)
- Lin7c (lin-7 homolog C, crumbs cell polarity complex component)
- Ptprs (protein tyrosine phosphatase receptor type S)
- Tmem240 (transmembrane protein 240)
- P2rx4 (purinergic receptor P2X, ligand-gated ion channel 4)
- Lrp8 (low density lipoprotein receptor-related protein 8, apolipoprotein e receptor)
- Asic2 (acid-sensing ion channel 2)
- Ntm (neurotrimin)
- Vwc2 (von Willebrand factor C domain containing 2)
- Actn2 (actinin alpha 2)
- Igsf11 (immunoglobulin superfamily, member 11)
- P2rx6 (purinergic receptor P2X, ligand-gated ion channel, 6)
- Tiam1 (T cell lymphoma invasion and metastasis 1)
- Cacng2 (calcium channel, voltage-dependent, gamma subunit 2)
- Efnb3 (ephrin B3)
- Rgs7bp (regulator of G-protein signalling 7 binding protein)
- Fbxo2 (F-box protein 2)
- Ppp1r9b (protein phosphatase 1, regulatory subunit 9B)
- C1qc (complement component 1, q subcomponent, C chain)
- Efnb2 (ephrin B2)
- Hspb1 (heat shock protein family B (small) member 1)
- C1qa (complement component 1, q subcomponent, alpha polypeptide)
- Iqsec1 (IQ motif and Sec7 domain 1)
- Gsg1l (GSG1-like)
- Dcc (DCC netrin 1 receptor)
- Fgf22 (fibroblast growth factor 22)
- Tmem108 (transmembrane protein 108)
- Dnm3 (dynamin 3)
- Mpp2 (membrane protein, palmitoylated 2 (MAGUK p55 subfamily member 2))
- Notch1 (notch 1)
- Vangl2 (VANGL planar cell polarity 2)
- Abhd17b (abhydrolase domain containing 17B)
- Cdh10 (cadherin 10)
- Itga8 (integrin alpha 8)
- Cacng7 (calcium channel, voltage-dependent, gamma subunit 7)
- Elfn2 (leucine rich repeat and fibronectin type III, extracellular 2)
- Kcnk2 (potassium channel, subfamily K, member 2)
- P2rx2 (purinergic receptor P2X, ligand-gated ion channel, 2)
- Vdac1 (voltage-dependent anion channel 1)
- Slc16a7 (solute carrier family 16 (monocarboxylic acid transporters), member 7)
- Olfm2 (olfactomedin 2)
- Sorcs2 (sortilin-related VPS10 domain containing receptor 2)
- Sigmar1 (sigma non-opioid intracellular receptor 1)
- Lrfn4 (leucine rich repeat and fibronectin type III domain containing 4)
- Pde10a (phosphodiesterase 10A)
- Ptprf (protein tyrosine phosphatase receptor type F)
- Lrrc4b (leucine rich repeat containing 4B)
- Nptx2 (neuronal pentraxin 2)
- Abhd17a (abhydrolase domain containing 17A)
- Slc12a5 (solute carrier family 12, member 5)
- Syndig1 (synapse differentiation inducing 1)
- Pacsin1 (protein kinase C and casein kinase substrate in neurons 1)
- Kcnh1 (potassium voltage-gated channel, subfamily H (eag-related), member 1)
- Drd5 (dopamine receptor D5)
- Cacng3 (calcium channel, voltage-dependent, gamma subunit 3)
- Mkln1 (muskelin 1, intracellular mediator containing kelch motifs)
- Drd3 (dopamine receptor D3)
- Iqsec2 (IQ motif and Sec7 domain 2)
- Mdga2 (MAM domain containing glycosylphosphatidylinositol anchor 2)
- Adam22 (a disintegrin and metallopeptidase domain 22)
- Csmd2 (CUB and Sushi multiple domains 2)
- Kcnab2 (potassium voltage-gated channel, shaker-related subfamily, beta member 2)
- Ctnna2 (catenin alpha 2)
- Lrfn1 (leucine rich repeat and fibronectin type III domain containing 1)
- C1qb (complement component 1, q subcomponent, beta polypeptide)
- Hspa8 (heat shock protein family A (Hsp70) member 8)
- Stx1a (syntaxin 1A (brain))
- Sorcs1 (sortilin-related VPS10 domain containing receptor 1)
- Mdga1 (MAM domain containing glycosylphosphatidylinositol anchor 1)
- Dgki (diacylglycerol kinase, iota)
- Neo1 (neogenin)
- Abhd17c (abhydrolase domain containing 17C)
- Cyth2 (cytohesin 2)
- Crkl (Crk like proto-oncogene, adaptor protein)
- Prrt2 (proline-rich transmembrane protein 2)
- Wrap53 (WD repeat containing, antisense to Trp53)
- Lin7b (lin-7 homolog B, crumbs cell polarity complex component)
- Ptpro (protein tyrosine phosphatase receptor type O)
- Htr5a (5-hydroxytryptamine (serotonin) receptor 5A)
- Rtn4 (reticulon 4)
- Celsr3 (cadherin, EGF LAG seven-pass G-type receptor 3)
- Nlgn1 (neuroligin 1)
- Adcy1 (adenylate cyclase 1)
- Nptn (neuroplastin)
- Sorcs3 (sortilin-related VPS10 domain containing receptor 3)
- Sema4c (sema domain, immunoglobulin domain (Ig), transmembrane domain (TM) and short cytoplasmic domain, (semaphorin) 4C)
- Anp32e (acidic nuclear phosphoprotein 32 family member E)
- Ryk (receptor-like tyrosine kinase)
